Organism: Homo sapiens
Source: miEAA, miRTarBase mature

microRNAs (19):
hsa-miR-1292-3p, hsa-miR-1471, hsa-miR-147a, hsa-miR-1913, hsa-miR-223-5p, hsa-miR-297, hsa-miR-324-3p, hsa-miR-335-5p, hsa-miR-4313, hsa-miR-4781-3p, hsa-miR-548az-5p, hsa-miR-548t-5p, hsa-miR-567, hsa-miR-595, hsa-miR-6818-5p, hsa-miR-6867-5p, hsa-miR-6882-3p, hsa-miR-6887-3p, hsa-miR-7108-3p

microRNA set: SHH
